# spermatogenic failure 19

Organism: Homo sapiens
Source: GenCC gene-disease validity submissions

Genes (1):
- CFAP43 (cilia and flagella associated protein 43): limited (autosomal recessive, Ambry Genetics); definitive (autosomal recessive, ClinGen) PMID:24309898 PMID:28552195

Identifier: MONDO:0054723
